pantothenate:sodium symporter activity
Homo sapiens, Gene Ontology annotations

Enables the transfer of a solute or solutes from one side of a membrane to the other according to the reaction: pantothenate(out) + Na+(out) = pantothenate(in) + Na+(in).

Identifier: GO:0015498
Parent terms: is a modified amino acid transmembrane transporter activity; is a monocarboxylate:sodium symporter activity
Aspect: molecular function
Evidence codes: IEA electronic annotation

Genes annotated directly (1):
- SLC5A6 (solute carrier family 5 member 6): enables, IEA
